Organism: Arabidopsis thaliana
Source: Gene Ontology annotations
Aspect: biological process
Evidence codes: IBA biological aspect of ancestor; IEA electronic annotation

Genes annotated directly: involved in, IBA (6):
- AT1G61700 (RNA polymerases N / 8 kDa subunit)
- AT2G22720 (SPT2 chromatin protein)
- AT4G37860 (SPT2 chromatin protein)
- NRPB10 (RNA polymerases N / 8 kDa subunit)
- NRPB6A
- NRPB6B

Genes annotated directly: involved in, IEA (9):
- MEE12 (maternal effect embryo arrest 12)
- AT2G39240
- AT1G42615
- AT3G18310
- AT1G30590
- AT1G49520 (SWIB complex BAF60b domain-containing protein)
- AT1G53200
- AT2G34750
- AT3G19080 (SWIB complex BAF60b domain-containing protein)

Further genes annotated to more specific terms (11):
NRPB5, RPC14, AT3G25940, AT3G13940, RPB5D, NRPE5, AT3G16680, NRPA2, RPB5E, RPB5C, NRPA1

GO term: transcription by RNA polymerase I
The synthesis of RNA from a DNA template by RNA polymerase I (RNAP I), originating at an RNAP I promoter.
Identifier: GO:0006360
Synonyms: transcription from Pol I promoter; transcription from RNA polymerase I promoter
Parent terms: is a DNA-templated transcription
Child terms with annotated genes: transcription initiation at RNA polymerase I promoter (7); transcription elongation by RNA polymerase I (9); termination of RNA polymerase I transcription (1); nucleolar large rRNA transcription by RNA polymerase I (2)
